multimeric ribonuclease P complex (GO:0030681)
Homo sapiens, miEAA, GO Annotations indirect mature

microRNAs (220):
hsa-miR-6832-3p, hsa-miR-3150b-3p, hsa-miR-3187-3p, hsa-miR-1273h-5p, hsa-miR-4782-3p, hsa-miR-7111-5p, hsa-miR-4282, hsa-miR-326, hsa-miR-4704-5p, hsa-miR-4436a, hsa-miR-615-3p, hsa-miR-6888-3p, hsa-miR-499b-5p, hsa-miR-6499-3p, hsa-miR-106b-5p, hsa-miR-4755-3p, hsa-miR-4755-5p, hsa-miR-6720-5p, hsa-miR-4635, hsa-miR-3180-5p, hsa-miR-6078, hsa-miR-3934-3p, hsa-miR-4640-5p, hsa-miR-3663-5p, hsa-miR-6849-5p,
hsa-miR-6855-5p, hsa-miR-4446-5p, hsa-miR-588, hsa-miR-4645-5p, hsa-miR-6131, hsa-miR-6817-3p, hsa-miR-622, hsa-miR-520d-5p, hsa-miR-1290, hsa-miR-4264, hsa-miR-4499, hsa-miR-6785-5p, hsa-miR-4514, hsa-miR-524-5p, hsa-miR-190a-3p, hsa-miR-6856-5p, hsa-miR-4723-5p, hsa-miR-431-5p, hsa-miR-6773-3p, hsa-miR-4726-5p, hsa-miR-23b-3p, hsa-miR-4480, hsa-miR-7158-3p, hsa-miR-4279, hsa-miR-6512-3p,
hsa-miR-4519, hsa-miR-324-5p, hsa-miR-15a-5p, hsa-miR-4743-3p, hsa-miR-548as-3p, hsa-miR-6845-3p, hsa-miR-876-5p, hsa-miR-6801-5p, hsa-miR-455-3p, hsa-miR-513b-5p, hsa-miR-6799-5p, hsa-miR-4745-5p, hsa-miR-338-3p, hsa-miR-4481, hsa-miR-519c-3p, hsa-miR-301b-3p, hsa-miR-6890-5p, hsa-miR-8056, hsa-miR-6745, hsa-miR-4472, hsa-miR-124-3p, hsa-miR-205-3p, hsa-miR-30c-2-3p, hsa-miR-5000-3p, hsa-miR-30c-1-3p,
hsa-miR-532-3p, hsa-miR-3689a-3p, hsa-miR-3689c, hsa-miR-519b-3p, hsa-miR-1178-5p, hsa-miR-4457, hsa-miR-6505-5p, hsa-miR-6089, hsa-miR-1264, hsa-miR-6870-5p, hsa-miR-1197, hsa-miR-2113, hsa-miR-4530, hsa-miR-6766-3p, hsa-miR-34a-5p, hsa-miR-1-3p, hsa-miR-25-5p, hsa-miR-4295, hsa-miR-7155-3p, hsa-miR-3650, hsa-miR-6873-3p, hsa-miR-6513-5p, hsa-miR-3167, hsa-miR-3691-3p, hsa-miR-4511,
hsa-miR-1286, hsa-miR-3170, hsa-miR-548ap-3p, hsa-miR-1275, hsa-miR-3613-3p, hsa-miR-450a-1-3p, hsa-miR-3141, hsa-miR-4784, hsa-miR-4701-5p, hsa-miR-143-5p, hsa-miR-215-3p, hsa-miR-130a-5p, hsa-miR-26b-5p, hsa-miR-4306, hsa-miR-8062, hsa-miR-4494, hsa-miR-573, hsa-miR-6516-5p, hsa-miR-6832-5p, hsa-miR-6808-5p, hsa-miR-4665-5p, hsa-miR-378a-5p, hsa-miR-7110-3p, hsa-miR-3117-5p, hsa-miR-6895-3p,
hsa-miR-3681-5p, hsa-miR-4447, hsa-miR-376a-3p, hsa-let-7b-5p, hsa-miR-1296-3p, hsa-miR-548aa, hsa-miR-4525, hsa-miR-5006-3p, hsa-miR-6513-3p, hsa-miR-125b-2-3p, hsa-miR-4301, hsa-miR-4644, hsa-miR-218-5p, hsa-miR-5010-5p, hsa-miR-204-5p, hsa-miR-149-3p, hsa-miR-219a-5p, hsa-miR-548b-3p, hsa-miR-5011-5p, hsa-miR-4478, hsa-miR-130a-3p, hsa-miR-183-5p, hsa-miR-6749-3p, hsa-miR-4781-3p, hsa-miR-6788-5p,
hsa-miR-185-5p, hsa-miR-23c, hsa-miR-4517, hsa-miR-8070, hsa-miR-519a-3p, hsa-miR-5698, hsa-miR-940, hsa-miR-7109-5p, hsa-miR-548s, hsa-miR-6780a-5p, hsa-miR-649, hsa-miR-23a-3p, hsa-miR-6821-3p, hsa-miR-3666, hsa-miR-6508-3p, hsa-miR-3913-5p, hsa-miR-6893-5p, hsa-miR-6874-5p, hsa-miR-4435, hsa-miR-3929, hsa-miR-6080, hsa-miR-30b-3p, hsa-miR-887-5p, hsa-miR-623, hsa-miR-4680-5p,
hsa-miR-301a-3p, hsa-miR-765, hsa-miR-3122, hsa-miR-519e-5p, hsa-miR-5088-3p, hsa-miR-376b-3p, hsa-miR-4537, hsa-miR-6779-5p, hsa-miR-320a-3p, hsa-miR-7106-5p, hsa-miR-6790-3p, hsa-miR-128-3p, hsa-miR-4795-5p, hsa-miR-92a-3p, hsa-miR-511-5p, hsa-miR-130b-3p, hsa-miR-193b-5p, hsa-miR-6825-5p, hsa-miR-4673, hsa-miR-625-5p, hsa-miR-211-5p, hsa-miR-203b-3p, hsa-miR-6736-3p, hsa-miR-4717-3p, hsa-miR-4728-5p,
hsa-miR-454-3p, hsa-miR-1277-5p, hsa-miR-548at-3p, hsa-miR-3136-3p, hsa-miR-3658, hsa-miR-4692, hsa-miR-548ay-3p, hsa-miR-515-5p, hsa-miR-548t-3p, hsa-miR-3156-3p, hsa-miR-505-5p, hsa-miR-3616-5p, hsa-miR-4671-3p, hsa-miR-30a-5p, hsa-miR-8076, hsa-miR-6083, hsa-miR-6883-5p, hsa-miR-363-5p, hsa-miR-6758-5p, hsa-miR-3689b-3p
